GO term: thromboxane A2 receptor activity
Species: Rattus norvegicus
Database: Gene Ontology annotations
Description: Combining with thromboxane A2 (TXA(2)) and transmitting the signal across the membrane to activate an associated G-protein.
Identifier: GO:0004961
Synonyms: TXA(2) receptor activity; TXA2 receptor activity
Parent terms: is a thromboxane receptor activity
Aspect: molecular function
Evidence codes: IBA biological aspect of ancestor

Genes annotated directly (1):
- Tbxa2r (thromboxane A2 receptor): enables, IBA
